Organism: Homo sapiens
Source: miEAA, NPInter precursor

microRNAs (16):
- hsa-mir-137
- hsa-mir-148a
- hsa-mir-148b
- hsa-mir-150
- hsa-mir-181c
- hsa-mir-181d
- hsa-mir-206
- hsa-mir-216b
- hsa-mir-222
- hsa-mir-24-1
- hsa-mir-30c-1
- hsa-mir-32
- hsa-mir-320a
- hsa-mir-6766
- hsa-mir-6807
- hsa-mir-98

microRNA set: ZNF37BP
